ZNF431 human tf ARCHS4 coexpression
Homo sapiens, Enrichr library ARCHS4 TFs Coexp

Set type: genes whose expression correlates most with the named gene across public RNA-seq samples
Resource: http://amp.pharm.mssm.edu/archs4

Genes (299):
ZDHHC15, CNKSR3, TRIM73, ZNF37A, TYW5, SUZ12P1, CYP46A1, PCDHGA6, ZNF829, GTF2IRD2, ZNF333, OLA1P3, TMEM213, NEDD4, HNRNPA1P54, PLEKHA5, RP11-484L7.2, FTO, ZNF445, GTF2H5, CATSPER2, SLC14A2, PIAS2, SPATA6L, P2RX5-TAX1BP3,
USP8, ABRAXAS1, RP11-648O15.1, ZNF519, PCDHA9, ZNF26, RPP14, RP11-153I24.5, AC156455.2, ABI2, XKR4, KIR3DX1, MGAT4C, RNFT2, RP11-111M22.2, TBC1D8B, RP11-307A17.2, HYKK, CFAP74, TSLIG3C, KIAA1328, C2orf81, RPAP2, CNR2, SPINK9,
MCF2L2, RP11-586D19.1, AP4S1, METTL21A, SANBR, RUFY2, RASGRP3, FAM228B, GNG4, MRPS17P1, ZKSCAN3, C12orf76, LYPD5, LA16C-431H6.6, SLC35E3, HLA-L, ZNF791, NSRP1, DISP2, GNRHR2, ZNF814, TMEM182, SSBP2, EPB41L4A, ACOT11,
GABPB2, SCAND2P, CDKL5, RASEF, C2CD3, MIPOL1, SFT2D2, ZNF667, ZNF738, RP11-15G8.1, MORN3, C15orf40, ZNF506, HELB, YWHAQP5, ZBTB8B, PCDHB1, ZBTB25, HTN1, SCAI, ZDHHC24, NDUFV3, PEX26, MAS1, ZNF268,
BLOC1S6, PAAF1, ZNF283, F2RL3, ZNF674, ZNF850, SH2D3A, MDM4, CCNB3P1, XKR9, LHFPL5, ATP1A4, ZNF562, PCDHA10, MPV17L, FRK, PGBD4, ZNF675, ZNF788P, C2orf92, ZNF714, INO80C, ZNF347, GLB1L3, LINC02210,
SPACA6, NOPCHAP1, XPNPEP3, ZNF101, SLFN12L, FBXL20, GPR137C, WDPCP, ZNF264, CA5A, ZNF726, FBXO48, TUT4, TLCD2, ZNF766, TOGARAM2, CMB9-22P13.1, TRIM72, SRGAP1, TMEM212, ZNF382, RP11-252A24.2, CTD-2521M24.4, CHST12, TMEM120B,
ZNF471, GEMIN6, ZC3H8, RSKR, XRCC2, AGO3, ORAI2, MORC4, HERC2P5, STARD9, IZUMO2, CFAP69, ZC3H11D, LRTOMT, RAD51D, ASB3, GSG1, BCAS4, YIPF4, ODF2L, ZNF273, AKAP9, CLN5, MAPKAPK5, AFG2A,
KCTD19, RP11-10O17.1, ZNF587, KLF8, AP006285.2, ZNF844, MTRFR, SULT1B1, TMEM266, GSTO2, ZNF383, TMEM116, AP006285.1, SLC52A1, CEACAM22P, LRRC57, TSPAN10, DMAC2L, OR7E94P, PGM5P2, SHISA9, ZNF233, MYLK3, ATP6V0A2, EFCAB11,
POLR2J3, CCDC122, PDE4C, MBD5, ZNF397, CYSLTR1, NUGGC, SFT2D3, CRYBB2P1, KPNA5, CSPG4P12, RP5-1000K24.2, ABCA9, CYB5R5, METTL2B, RP11-153M7.3, KCNE4, MTO1, ZNF554, ZNF774, USP49, GOSR1, KCNG4, SLC60A2, PPP5D1P,
HMGB1P39, AC110926.4, TCEANC2, CHRNA7, SSTR2, ZNF37BP, SLC25A16, FSIP2, ACBD7, ZNF713, ZNF891, WTIP, ZNF8, HINFP, KB-1980E6.2, CFAP54, PDCD6IPP2, NPFFR1, AC073065.3, OR7D2, NOL9, ASTN2, RP11-124L9.2, SFXN2, TMEM192,
CTD-2554C21.2, N4BP2L2, RP11-551L14.4, CCDC144A, DRAXIN, CFAP92, OPA3, CCDC125, TTC7B, HCAR1, ALG11, FAM241A, SPRYD4, ZNF556, C4orf36, INTU, PCDHA4, RPAIN, OPHN1, DAPK2, STK33, ZNF320, ZNF670-ZNF695, LYRM4, ZBTB8A,
FAM204A, RILPL1, ATP9B, ZNF626, TSSC2, RP11-286N22.8, ADAMTSL3, ORC4, MPLKIP, RPS6KA5, ZNF665, PCDH11Y, GK5, HERC2P8, SLC9A4, GALR1, ZNF99, IRGQ, ABCC9, ZNF493, ZNF793, PKD1L2, SBF2, C5AR2
